Disease: ROSE Cluster 5
Species: Homo sapiens
Database: DisGeNET, all sources
UMLS: C4050064
Class: Neoplastic Process

Score 0.1 to 0.3 (2):
CCR5, CXCR4

Score below 0.1, mostly text-mined (21):
ITIH4 ERVW-1 ERVK-20 CD4 CTBS MIP CCL5 TBX5 SLIT2 PCYT1B KLF2 IFITM2 CXCR6 CCL27 FBXW11 ATAD2 ERVK-6 SCD5 ACSM2A ERVK-18 ERVK-32
